# Dendritic Cell Activation in Systemic Lupus Erythematosis

Organism: Homo sapiens
Source: Enrichr library Elsevier Pathway Collection
Set type: genes taking part in a curated pathway
Resource: http://www.transgene.ru/disease-pathways/

Genes (55):
TLR2, NFKBIA, MAVS, TREX1, DNASE1, TIRAP, PYCARD, IL1A, IRF7, IRF5, TLR6, TLR9, JAK1, PARP1, IL18, HMGB1, NLRP3, IL33, CASP1, IKBKB, IL10, IL6, TYK2, AGER, TLR3,
JAK2, TBK1, IKBKE, IRAK4, IFNAR1, MYD88, MAP3K7, TRAF3, STAT2, IRF3, TLR8, IRF9, FCGR2A, TICAM2, IFIH1, TRAF6, TLR4, CAMP, STAT1, IL1B, IFNA1, RIGI, IFNAR2, TLR7, TNF,
IKBKG, IFNB1, TICAM1, IRAK1, NLRP1
